# hyperthyroidism

Organism: Homo sapiens
Source: Harmonizome dataset DISEASES Curated Gene-Disease Association Evidence Scores
Set type: disease
Association: gene-disease associations by integrating evidence from manual literature curation
Measurement: association by literature curation

A thyroid gland disease that involves an over production of thyroid hormone. (Human Disease Ontology, DOID_7998)

Genes (8):
- CD40 (CD40 molecule)
- CTLA4 (cytotoxic T-lymphocyte associated protein 4)
- HLA-DRB1 (major histocompatibility complex, class II, DR beta 1)
- IL2RA (interleukin 2 receptor subunit alpha)
- PTPN22 (protein tyrosine phosphatase non-receptor type 22)
- SCGB3A2 (secretoglobin family 3A member 2)
- TG (thyroglobulin)
- TSHR (thyroid stimulating hormone receptor)
